PMC1781469-1471-2172-8-1-S1.xls-Pubmed Links To Evi HS-Unnamed 1 MAP3K14
Homo sapiens, Enrichr library Rummagene kinases

Study: PMC1781469
Set type: gene sets mined from supplementary tables of open-access papers
Resource: https://rummagene.com/

Genes (120):
ABCB1, ADORA1, AGER, AGT, ALOX12, APP, B2M, BCL2L1, BDKRB1, BTG2, C3, C4A, C4B, C4B_2, CCL11, CCL13, CCL15, CCL17, CCL18, CCL2, CCL22, CCL23, CCL3, CCL3L1, CCL3L3,
CCL4, CCL4L1, CCL4L2, CCL5, CCL8, CD40, CD40LG, CD69, CD74, CD80, CEBPA, CFB, CSF1, CSF3, CTSB, CXCL1, CXCL10, CXCL11, CXCL2, CXCL3, CXCL5, CXCL6, CXCR4, CXCR5, EPO,
FAS, FASLG, FCER2, FN1, G6PD, GDF15, GSTP1, HAS1, HGF, HMOX1, ICAM1, IER3, IFNB1, IFNG, IGFBP2, IL11, IL15, IL1RN, IL2, IL6, IL9, IRF1, IRF2, KCNMA1, KITLG,
KRT17, KRT5, LGALS3, LIFR, LTA, LTB, LTBR, MMP1, MMP9, NOS2, NPY1R, NQO1, OLR1, PDGFB, PENK, PLAT, PTAFR, PTGS2, SELE, SELP, SERPINA1, SERPINE1, SOD2, TAP1, TGM2,
THBS2, TNF, TNFAIP3, TNFRSF10A, TNFRSF10B, TNFRSF10C, TNFRSF10D, TNFRSF1B, TNFRSF9, TNFSF10, TNFSF13B, TNFSF15, TNFSF4, TP53, UPP1, VCAM1, VEGFC, VIM, WT1, XDH
